Disease: arteriovenous malformation
Species: Danio rerio
Database: Alliance of Genome Resources disease annotations
Description: A hemangioma that is characterized by a configuration of blood vessels that shunts arterial blood directly into veins by bypassing the capillary system.
Identifier: DOID:11294
Synonyms: arteriovenous hemangioma; arteriovenous malformations; cirsoid aneurysm; racemose aneurysm; racemose angioma; racemose hemangioma
Parent terms: is a hemangioma; is a Vascular Malformations
Child terms with annotated genes: multiple cutaneous and mucosal venous malformations (1); arteriovenous malformations of the brain (12)
Evidence codes: IEA electronic annotation; TAS traceable author statement

Associated genes (23):
- desmb (desmin b): marker via orthology, IEA based on Des (Rno)
- arrb1 (arrestin, beta 1): marker via orthology, IEA based on Arrb1 (Rno)
- mmp2 (matrix metallopeptidase 2): marker via orthology, IEA based on Mmp2 (Rno)
- tek (TEK tyrosine kinase, endothelial): implicated via orthology, IEA based on TEK (Hsa)
- eng (endoglin): implicated via orthology, IEA based on ENG (Hsa)
- vegfab (vascular endothelial growth factor Ab): marker via orthology, IEA based on VEGFA (Hsa), Vegfa (Rno)
- fgf2 (fibroblast growth factor 2): marker via orthology, IEA based on FGF2 (Hsa)
- arrb2b (arrestin, beta 2b): marker via orthology, IEA based on Arrb2 (Rno)
- col1a1b (collagen, type I, alpha 1b): marker via orthology, IEA based on Col1a1 (Rno)
- timp4.2 (TIMP metallopeptidase inhibitor 4, tandem duplicate 2): marker via orthology, IEA based on Timp4 (Rno)
- mmp9 (matrix metallopeptidase 9): marker via orthology, IEA based on MMP9 (Hsa), Mmp9 (Rno)
- col1a1a (collagen, type I, alpha 1a): marker via orthology, IEA based on Col1a1 (Rno)
- timp4.3 (TIMP metallopeptidase inhibitor 4, tandem duplicate 3): marker via orthology, IEA based on Timp4 (Rno)
- map2 (microtubule-associated protein 2): marker via orthology, IEA based on Map2 (Rno)
- vegfaa (vascular endothelial growth factor Aa): marker via orthology, IEA based on VEGFA (Hsa), Vegfa (Rno)
- angpt2a (angiopoietin 2a): marker via orthology, IEA based on Angpt2 (Rno)
- glmnb (glomulin, FKBP associated protein b): implicated via orthology, IEA based on GLMN (Hsa)
- rasa1a (RAS p21 protein activator (GTPase activating protein) 1a): implicated via orthology, IEA based on RASA1 (Hsa)
- rbp4 (retinol binding protein 4, plasma): marker via orthology, IEA based on RBP4 (Hsa)
- glmna (glomulin, FKBP associated protein a): implicated via orthology, IEA based on GLMN (Hsa)
- pik3ca (phosphatidylinositol-4,5-bisphosphate 3-kinase, catalytic subunit alpha): implicated via orthology, IEA based on PIK3CA (Hsa)
- rasa1b (RAS p21 protein activator (GTPase activating protein) 1b): implicated via orthology, IEA based on RASA1 (Hsa)
- acvrl1 (activin A receptor like type 1): implicated, TAS PMID:25052553

Further genes annotated to more specific terms (8):
smad9, kdr, il6, lemd3, sars1, flt1, pitpnm3, kras
